Relations of Homo sapiens KICS2 in MSigDB transcription factor motif sets, through Pathway Commons

KICS2 has its expression controlled by AHR; ATF2; ATF3; CREB1; ELK1; FOXM1; GABPA; GABPB1; GABPB2; GTF3A; HIF1A; JUN; MAX; MYC; MYCN; SP1.